MYOPATHY, MYOFIBRILLAR, 3
Homo sapiens, DisGeNET, all sources

UMLS: C3714934
Class: Disease or Syndrome

Score 0.3 or more (1):
MYOT

Score below 0.1, mostly text-mined (6):
- KLK7 (kallikrein related peptidase 7)
- REST (RE1 silencing transcription factor)
- UBB (ubiquitin B)
- UCHL1 (ubiquitin C-terminal hydrolase L1)
- BAP1 (BRCA1 associated deubiquitinase 1)
- INA (internexin neuronal intermediate filament protein alpha)
